Organism: Mus musculus
Source: miEAA, GO Annotations indirect mature

microRNAs (27):
mmu-miR-1195, mmu-miR-136-5p, mmu-miR-804, mmu-miR-181a-5p, mmu-miR-1298-5p, mmu-miR-431-5p, mmu-miR-181b-5p, mmu-miR-3089-5p, mmu-miR-10b-5p, mmu-miR-669e-5p, mmu-miR-339-5p, mmu-miR-876-5p, mmu-miR-10a-5p, mmu-miR-3065-5p, mmu-miR-96-5p, mmu-miR-182-5p, mmu-miR-9-5p, mmu-miR-665-3p, mmu-miR-1952, mmu-miR-664-3p, mmu-miR-694, mmu-miR-1199-5p, mmu-miR-340-5p, mmu-miR-706, mmu-miR-181d-5p,
mmu-miR-181c-5p, mmu-miR-3473c

microRNA set: urea transmembrane transporter activity (GO:0015204)
